# female fertile

Organism: Drosophila melanogaster
Source: FlyBase phenotype annotations (phenotypic class, or the anatomical structure affected)
Aspect: phenotypic class

A phenotype that is the ability of females to produce fertilized eggs as a result of mating.

Genes whose perturbation gives this phenotype (298):
- POLDIP2: POLDIP2<KO1> (dominant) PMID:39934413; POLDIP2<KO2> (dominant) PMID:39934413
- dpr7: dpr7<A> PMID:39804955
- Mhc: Mhc<E1570K> PMID:10471711
- eya: eya<4> PMID:9527880; eya<cli-IID> PMID:9527880; eya<1> PMID:9527880; 1 more
- fu: fu<RX2rev> PMID:8846897
- Actbeta: Actβ<A> PMID:39804955
- nAChRbeta1: nAChRβ1<Δex5> PMID:34849910
- tmod: tmod<f00674> (germline clone) PMID:18355804; tmod<00848> (germline clone) PMID:18355804; tmod<f04997> (germline clone) PMID:18355804
- Tdg: Tdg<C> PMID:39804955; Tdg<D> PMID:39804955; Tdg<F> PMID:39804955; 1 more
- Marf1: Marf1<KO321> PMID:32243476
- fw: fw<67>
- sd: sd<sp>
- limbo: limbo<1> PMID:7857635
- dy: dy<60k>
- PolD3: PolD3<rd-s>
- exu: exu<DP3> PMID:7565599
- tra2 (transformer 2): tra2<Δ264-179> PMID:8722783; tra2<Δ264> PMID:8722783; tra2<Δ226-179> PMID:8722783; 3 more
- bchs: bchs<3> PMID:12598614; bchs<5> PMID:12598614; bchs<EP2299> PMID:12598614
- CG12674: Paf1L<FS1> PMID:39332828
- ms(1)12: ms(1)12<1> PMID:114601
- bt: bt<C> PMID:39804955
- CG33521 (uncharacterized protein): CG33521<C> PMID:39804955
- tbrd-1: tbrd-1<2> PMID:25652540
- CG31999: CG31999<C> PMID:39804955
- lz (lozenge): lz<61f>; lz<50e> PMID:8540896; lz<Ki>; 2 more
- Crk: Crk<G> PMID:39804955
- mir-957: mir-957<KO> PMID:25535920
- cleo: cleo<1> PMID:8913753
- par-1: par-1<k06323> PMID:10878812
- wst: wst<kn108> PMID:21670549
- ms(1)7: ms(1)7<1> PMID:114601; ms(1)7<1>
- mei-41: mei-41<D5> PMID:7678905; mei-41<D9> PMID:6795495; mei-41<D12> PMID:12807779; 1 more
- Abcd1: Abcd1<A> PMID:39804955
- fru (fruitless): fru<ΔP1> PMID:34338589
- mir-955: mir-955<KO> PMID:25535920
- mir-31a: mir-31a<KO> PMID:25535920
- mGluR: mGluR<B> PMID:39804955; mGluR<E> PMID:39804955; mGluR<C> PMID:39804955; 1 more
- fs(1)Ya: fs(1)Ya<+t8.1> PMID:2710101
- mir-304: mir-304<KO> PMID:25535920
- lncRNA:CR45362: lncRNA:CR45362<KO> PMID:33720346
- dec: dec<fc106ΔQ20-E473> PMID:18039879
- twe: twe<k08310>; twe<1> PMID:10471707; twe<k08310> PMID:10471707; 2 more
- EndoGI: EndoGI<e00915> PMID:19129189
- Gr32a: Gr32a<KO> PMID:18641642
- MED26: MED26<A> PMID:39804955
- mir-10: mir-10<KO> PMID:25535920
- HtrA2: HtrA2<Δ1> PMID:23523076; HtrA2<IFD> PMID:23523076; HtrA2<Δ1> PMID:19282869; 1 more
- mir-33: mir-33<KO> PMID:25535920
- mir-970: mir-970<KO> PMID:25535920
- mtsh: mtsh<Z2-2620> PMID:20491580; mtsh<Z2-3484> PMID:20491580
- M6 (M6): M6<Δ01-730> PMID:21603606; M6<Δ01-50> PMID:21603606; M6<Δ01-rev> PMID:21603606
- mir-988: mir-988<KO> PMID:25535920
- mir-284: mir-284<KO> PMID:25535920
- tRNA:Tyr-GTA-1-3: tRNA:Tyr-GTA-1-3<DtT.Su+> PMID:2505255
- bel (belle): bel<neo30> PMID:15572142
- mir-999: mir-999<KO> PMID:25535920
- eIF4G2 (eukaryotic translation initiation factor 4G2): eIF4G2<unspecified> PMID:17611220
- mir-987: mir-987<KO> PMID:25535920
- Mst27D: Mst27D<cc1-4> PMID:37428798
- mir-92b: mir-92b<KO> PMID:25535920
- Ekar: Ekar<C> PMID:39804955
- lncRNA:CR42858: lncRNA:CR42858<KO> PMID:27516619
- wapm: wapm<1>
- ms(1)1 (male sterile (1) 1): ms(1)1<1>; ms(1)1<1> PMID:114601
- pch2: pch2<EY01788a> PMID:18957704
- 4E-T: 4E-T<D> PMID:39804955; 4E-T<A> PMID:39804955
- mir-956: mir-956<KO> PMID:25535920
- lost: lost<1> PMID:21752933
- ms(1)14: ms(1)14<1>; ms(1)14<1> PMID:114601
- oaf: oaf<E-32> PMID:7768442
- Fs(2)Ket: Fs(2)Ket<S317T.P446L> PMID:11950886
- qm: qm<57> PMID:9611212
- porin: porin<A2> PMID:20949033; porin<EY02333> PMID:20110367
- Syt7: Syt7<B> PMID:39804955
- Cdc14: Cdc14<Δ1> PMID:29945873
- wam: wam<KO> PMID:32387369; wam<Δ1> PMID:32387369; wam<Δ2> PMID:32387369
- ea: ea<D6rv6> PMID:2492450; ea<D6rv9> PMID:2492450; ea<D1rv3> PMID:2492450; 23 more
- CG6330: CG6330<1>
- mir-1017: mir-1017<KO> PMID:25535920
- mir-967 (mir-967 stem loop): mir-967<KO> PMID:25535920
- Rbfox1: Rbfox1<CC00511> PMID:20724451; Rbfox1<f02600> PMID:20724451
- BicD: BicD<Su66> PMID:19234596
- Pif1A: Pif1A<1> PMID:30741974
- Rsbp15: Rsbp15<KO> PMID:31281031
- r: r<pyr6>; r<pyr7>; r<pyr4>; 8 more
- yps: yps<JM2>; yps<JM2> PMID:11782413
- unc-13: unc-13<C> PMID:39804955
- mir-282: mir-282<RSX> (germline clone) PMID:23852386; mir-282<KO> PMID:25535920
- CG4455: CG4455<k04216> PMID:10471707
- mir-986: mir-986<KO> PMID:25535920
- mir-932: mir-932<KO> PMID:25535920
- CG11360: CG11360<D> PMID:39804955
- Mst77F: Mst77F<KO> PMID:37149634
- mus306: mus306<D1> PMID:7678905
- ovo: ovo<ct30> PMID:9705514; ovo<D1Δzf> PMID:9510543; ovo<75-1> PMID:9705514; 34 more
- stwl: stwl<+mCa> PMID:8631271
- Myd88: Myd88<EP2133> PMID:12524523
- mir-278: mir-278<KO> PMID:25535920
- mir-210 (mir-210 stem loop): mir-210<KO> PMID:25535920
- nanos: nanos<264.αTub84B.UTR.Tag:HA> PMID:10581288; nanos<6.αTub84B.UTR.Tag:HA> PMID:10581288; nanos<595.αTub84B.UTR.Tag:HA> PMID:10581288; 57 more
- snf: snf<e8H> (recessive) PMID:1551576; snf<JA2> PMID:8878676
- dpp: dpp<d-ho40> PMID:17247151
- bur: bur<1>
- csn: csn<HB156> PMID:11553926; csn<HB156>
- CG11155: ukar<D> PMID:39804955
- jar: jar<mmw14> PMID:10588662
- mfrn: mfrn<SH115> PMID:20565922
- RhoGAP102A: RhoGAP102A<A> PMID:39804955; RhoGAP102A<E> PMID:39804955; RhoGAP102A<B> PMID:39804955
- Nxf3: Nxf3<KI.LAP> PMID:31398345
- eIF2A: eIF2A<c00723> PMID:34278643
- Sans: Sans<245> PMID:19270738; Sans<38> PMID:19270738; Sans<254> PMID:19270738; 1 more
- pros: pros<V61> PMID:11486507; pros<V3> PMID:11486507
- soti: soti<d01837-f02605> PMID:18434411; soti<sik> PMID:20643358
- Attenuated (Attenuated): Attenuated<1>
- ms(1)4: ms(1)4<1>; ms(1)4<1> PMID:114601
- mir-274: mir-274<KO> PMID:25535920
- wx: wx<1>
- ms(2)10R: ms(2)10R<1> PMID:4622315
- su(lz[34]): su(lz<34>)<1>
- Tssk (Testis-specific serine/threonine kinase): Tssk<KO> PMID:37149634
- mir-971: mir-971<KO> PMID:25535920
- fs(2)E9a: fs(2)E9a<1>
- ms(1)3: ms(1)3<1> PMID:114601
- Eph: Eph<G> PMID:39804955; Eph<A> PMID:39804955; Eph<I> PMID:39804955
- Ephrin: Ephrin<A> PMID:39804955
- mir-929: mir-929<KO> PMID:25535920
- mir-2b-1: mir-2b-1<KO> PMID:25535920
- LpR1: LpR1<Df> PMID:21347279
- Exo70: Exo70<exc21> PMID:14573476
- mus215: mus215<ZII-2059> PMID:15166149
- Ubi-p63E: Ubi-p63E<12c> PMID:23884444
- brk: brk<rescue> PMID:24086079
- mir-31b: mir-31b<KO> PMID:25535920
- Nup154: Nup154<RV12> PMID:10511559
- eff: eff<1> PMID:9106658; eff<3> PMID:9106658; eff<8> PMID:9106658; 1 more
- mir-137: mir-137<KO> PMID:25535920
- milt: milt<EY01559> PMID:16887820; milt<k14514b> PMID:16887820; milt<k06704> PMID:16887820
- Cep135: Cep135<f01951> PMID:19321663; Cep135<c04199> PMID:19321663
- poe (purity of essence): poe<2> PMID:8846899; poe<1> PMID:8846899
- sinah: sinah<1> PMID:17561381
- Pfas: Pfas<2> PMID:2803228
- Rbp4: Rbp4<1>
- Wdr24: Wdr24<1>
- bul: bul<29f> PMID:7498742; bul<D> PMID:7498742
- upd3: upd3<d232a> PMID:25245869
- mlt: mlt<e00818> PMID:23121292; mlt<G18151> PMID:23121292
- mir-314: mir-314<KO> PMID:25535920
- DIP1: DIP1<EY02625> PMID:17277359
- S: S<Koj-R5> PMID:10068471; S<Koj-R1> PMID:10068471; S<Koj-R3> PMID:10068471
- mei-9 (meiotic 9): mei-9<D1> PMID:6795495; mei-9<D3> PMID:6795495; mei-9<D4> PMID:6795495; 1 more
- ssx: ssx<55> PMID:20837995
- Catsup: Catsup<ts1> PMID:10471719
- pyd: pyd<tam> PMID:8698238
- mir-969: mir-969<KO> PMID:25535920
- CaMKI: CaMKI<I> PMID:39804955; CaMKI<F> PMID:39804955
- spag4 (sperm-associated antigen 4): spag4<1>; spag4<6> PMID:20647369; spag4<6>
- RYBP (Ring and YY1 Binding Protein): RYBP<Δ55> PMID:18562658
- mir-1010: mir-1010<KO> PMID:25535920
- Arl4: Arl4<A> PMID:39804955
- smt: smt<1>
- sc: sc<260-17> (recessive)
- Fer1HCH: Fer1HCH<CA06503> (germline clone) PMID:18355804; Fer1HCH<00451> (germline clone) PMID:18355804
- ci: ci<F> PMID:39804955
- trem: trem<3100> PMID:21383963; trem<1272> PMID:21383963; trem<F9> PMID:21383963
- mir-283: mir-283<KO> PMID:25535920
- Pdcd4: Pdcd4<1> PMID:22252300; Pdcd4<G93> PMID:22252300
- mir-375 (mir-375 stem loop): mir-375<KO> PMID:25535920
- ms(2)1: ms(2)1<1>
- mtrm (matrimony): mtrm<exc21> PMID:14573476
- Atg8b: Atg8b<5-14> PMID:38701988
- bab2: bab2<E6> PMID:11973274
- Oatp30B: Oatp30B<Δ2-14> PMID:24859129
- mxc: mxc<G9> PMID:28306023
- mir-193: mir-193<KO> PMID:25535920
- mir-980: mir-980<KO> PMID:25535920
- ap: ap<56f> PMID:1776946; ap<blt> PMID:1776946
- Trax: Trax<W151stop> PMID:17028328
- mei(2)yh149: mei(2)yh149<1> PMID:15126399
- hmw: hmw<1> PMID:24554765
- Sec5: Sec5<E13> (germline clone) PMID:14681190
- maca: maca<R1> PMID:34181646; maca<null> PMID:34181646
- Awh: Awh<1> PMID:8582291
- TrxT (Thioredoxin T): TrxT<KO> PMID:38750349
- wisp: wisp<40> PMID:18434412; wisp<89> PMID:18434412
- scrib: scrib<c00019> (germline clone) PMID:18355804; scrib<KG04161> (germline clone) PMID:18355804; scrib<f02351> (germline clone) PMID:18355804; 1 more
- blanks: blanks<KG00804> PMID:21300896
- mir-133: mir-133<KO> PMID:25535920
- Indy: Indy<P115> PMID:11852792
- Slip1: Slip1<A> PMID:39804955
- Eip78C: Eip78C<A464.2M3> PMID:8878682
- Rnf11: Rnf11<F> PMID:39804955; Rnf11<E> PMID:39804955; Rnf11<A> PMID:39804955
- stg: stg<6> PMID:8756353; stg<2> PMID:8756353; stg<AR4> PMID:8756353; 1 more
- mof: mof<G4DBD.Tag:FLAG> PMID:20620953
- mir-965: mir-965<KO1> PMID:25535920
- dnc: Pde4<35> PMID:6437898; Pde4<445> PMID:6437898; Pde4<794> PMID:6437898; 4 more
- mir-13b-2: mir-13b-2<KO> PMID:25535920
- TTLL3B: TTLL3B<Ubi.GFP> PMID:24414207
- CG32017: CG32017<B> PMID:39804955; CG32017<E> PMID:39804955; CG32017<K> PMID:39804955
- vg: vg<74c5>; vg<78b3>; vg<81c13>; 16 more
- cher: cher<MI07480-GFSTF.0> PMID:28732005; cher<CPTI001399> PMID:28732005
- salto: salto<1> PMID:30601696
- sn: sn<33-13>; sn<3> PMID:2840331; sn<46a>; 25 more
- Su(var)2-1: Su(var)2-1<09> PMID:31950239; Su(var)2-1<03> PMID:31950239; Su(var)2-1<10> PMID:31950239
- mir-927: mir-927<KO> PMID:25535920
- mil: mil<hanabi-1> PMID:23454210
- mei(2)yh15 (mei(2)yh15): mei(2)yh15<1> PMID:15126399
- topi: topi<Z3-3767> PMID:15084455; topi<Z3-2139> PMID:15084455; topi<Z3-0707> PMID:15084455
- lncRNA:Hsromega: lncRNA:Hsrω<05241-R1> PMID:11910129; lncRNA:Hsrω<05241-R4> PMID:11910129; lncRNA:Hsrω<05241-R3> PMID:11910129; 1 more
- mei-218: mei-218<6> PMID:8878687; mei-218<7> PMID:8878687; mei-218<5> PMID:8878687; 2 more
- Mlc2 (Myosin light chain 2): Mlc2<S66A> PMID:7715694; Mlc2<S67A> PMID:7715694; Mlc2<S66A,S67A> PMID:7715694
- mir-263b: mir-263b<Δ> PMID:25535920
- jvl: jvl<1> PMID:21989913
- Bin1: Bin1<R7-18>
- mav: mav<B> PMID:39804955; mav<D> PMID:39804955
- psq: psq<RV34a> PMID:7705633; psq<RF13> PMID:8674425; psq<RF9> PMID:8674425; 2 more
- Diedel: Diedel<Δ1> PMID:35522719
- shp (shrimp): shp<1>
- heph: heph<2-d1> PMID:20616016
- mir-285: mir-285<KO> PMID:25535920
- Sox102F: Sox102F<C> PMID:39804955; Sox102F<B> PMID:39804955
- Apl: Apl<null1> PMID:29459709; Apl<null2> PMID:29459709
- ms(1)16: ms(1)16<1> PMID:114601; ms(1)16<1>
- Hs3st-B: Hs3st-B<6> PMID:25064676
- Nep4: Nep4<mNG> PMID:41274942
- hts: hts<Δ3.Ovhts.otu.GFP(S65T)> PMID:17215303
- didum: didum<Q1052st> (germline clone) PMID:16126191; didum<Q1052st> PMID:16126191
- mir-966: mir-966<KO> PMID:25535920
- lncRNA:flam: piRNA:flam<OR> PMID:17277359
- Cap-D3: Cap-D3<EY00456> PMID:17360778
- Scotched-eye: Scotched-eye<1>
- crl: crl<P4> PMID:10880487
- mir-92a: mir-92a<KO> PMID:25535920
- lgs: lgs<C> PMID:39804955
- JYalpha: JYalpha<I> PMID:39804955; JYalpha<L> PMID:39804955; JYalpha<P> PMID:39804955
- ms(1)10: ms(1)10<1> PMID:114601
- Taf3 (TBP-associated factor 3): Taf3<F> PMID:39804955
- Rad23: Rad23<B> PMID:39804955; Rad23<3> PMID:39804955; Rad23<6> PMID:39804955; 1 more
- drl: drl<R343> PMID:7603568; drl<P3.765> PMID:7603568
- br: br<1> PMID:2106669
- ND-49: ND-49<A> PMID:39804955
- lqfR (liquid facets-Related): lqfR<D66> (germline clone) PMID:22043285
- Con: Con<Tl.6.5LR> PMID:7917289
- N: N<34b>
- cmb: cmb<KO> PMID:40396915
- scat: scat<1> PMID:27481842
- 14-3-3epsilon: 14-3-3ε<18A2> PMID:8770593; 14-3-3ε<ex5> PMID:22666326
- fwd: fwd<unspecified> PMID:10934029
- wrd: wrd<Δ> PMID:19563886
- Brd: Brd<1> PMID:8660866
- Rab27 (Rab27): Rab27<Gal4-KO> PMID:35019140
- eddy: eddy<1> PMID:7857635
- onecut: onecut<H> PMID:39804955; onecut<I> PMID:39804955; onecut<G> PMID:39804955
- mir-317: mir-317<KO> PMID:25535920
- mir-981: mir-981<KO> PMID:25535920
- Bar: Bar<263-48>
- mus201 (mutagen-sensitive 201): mus201<D1> PMID:7678905
- pun: pun<1>
- Sxl (Sex lethal): Sxl<fhv1>
- fzo (fuzzy onions): fzo<2> PMID:9230308; fzo<1> PMID:9230308
- cln: cln<1> PMID:7498742
- betaTub85D: βTub85D<D> PMID:6773669
- slbo: slbo<e1B> PMID:1394432; slbo<e1A> PMID:1394432
- fs(1)Yb: fs(1)Yb<t8.1> PMID:2710101
- snky: snky<1> PMID:9630751
- Oamb: Oamb<236> PMID:14623240; Oamb<345> PMID:14623240; Oamb<192> PMID:14623240
- fs(2)E9b: fs(2)E9b<1>
- pav: pav<Ubi-p63E.mGFP6> PMID:11865028
- Ack (Activated Cdc42 kinase): Ack<86> PMID:23562806
- Spread-d: Spread-d<1>
- myo: myo<A> PMID:39804955
- c(2)M: c(2)M<csm1-3.Tag:MYC> PMID:15375666
- Taf9: Taf9<P1> PMID:10207100
- fl(1)35: fl(1)35<35>
- Mgat1: Mgat1<1> PMID:16522637
- exi: exi<1>
- mir-11: mir-11<KO.w-> PMID:25535920
- gs: gs<1>
- Ms(2)M: Ms(2)M<1>
- mir-bft: mir-bft<Δ263a> PMID:25535920
- wash: wash<Δ185> PMID:27884932
- mir-958: mir-958<KO> PMID:25535920
- Ank: Ank<A> PMID:39804955
- sov: sov<KG00226> PMID:31558581; sov<2> (germline clone) PMID:31558581
- mir-9c: mir-9c<KO> PMID:25535920
- mir-990: mir-990<KO> PMID:25535920
- mir-9a: mir-9a<J22> PMID:25535920
- p38c: p38c<8A> PMID:18519585; p38c<4C> PMID:18519585; p38c<2A> PMID:18519585
- CG30487: CG30487<63> PMID:19270738; CG30487<245> PMID:19270738; CG30487<38> PMID:19270738; 1 more
- hzg: hzg<P69> PMID:31491385
- ssp3: ssp3<CR00740-TG4.0> PMID:32527956; ssp3<M2> PMID:32527956; ssp3<M3> PMID:32527956; 1 more
- CG1909: CG1909<A> PMID:39804955; CG1909<B> PMID:39804955
- yellow-h: yellow-h<A> PMID:39804955; yellow-h<D> PMID:39804955
- E(var)c101: E(var)c101<1> PMID:6813058
- Inos: Inos<ΔDF> PMID:29991509; Inos<KG07679> PMID:29991509
- HBS1: HBS1<1> PMID:30824860
- Hsp83: Hsp83<08445> PMID:10049923
- E2f1: E2f1<164> PMID:8674433
- Dic61B: Dic61B<f07138> PMID:22145020; Dic61B<c05439> PMID:22145020

Further genes annotated to more specific terms (73):
- nrs (narrow scoop)
- Sdc (Syndecan)
- Rab11 (Rab11)
- lig (lingerer)
- mei-P26 (meiotic P26)
- dod (dodo)
- obl (oblique wings)
- Met (Methoprene-tolerant)
- sub (subito)
- Clk (Clock)
- nw (narrow)
- blot (bloated tubules)
- Cortactin (cortactin)
- Top3beta (Topoisomerase 3beta)
- Ilp1 (Insulin-like peptide 1)
- Lrrk (Leucine-rich repeat kinase)
- fuss (fussel)
- pe (petit)
- Cyp40 (Cyclophilin 40)
- CTCF (CTCF)
- kipf (kipferl)
- der (deranged)
- Sod1 (Superoxide dismutase 1)
- drd (drop dead)
- ball (ballchen)
- mus102 (mutagen-sensitive 102)
- tu(2)91k (tu(2)91k)
- bre (bright eye)
- vih (vihar)
- wtw (water wings)
- thv (thick vein)
- Cad99C (Cadherin 99C)
- TBPH (TAR DNA-binding protein-43 homolog)
- wg (wingless)
- dsx (doublesex)
- anne (anne boleyn)
- Lasp (lasp)
- thb (thin bristle)
- Act88F (Actin 88F)
- ww (wider wing)
- Panx (Panoramix)
- Pex10 (Peroxin 10)
- en (engrailed)
- Su(var) (Suppressor of variegation)
- okr (okra)
- fla (flat eye)
- Acf (ATP-dependent chromatin assembly factor large subunit)
- HP1b (Heterochromatin Protein 1b)
- rt (rotated abdomen)
- costakink (costakink)
- SCCRO3 (Squamous cell carcinoma-related oncogene 3)
- Nsun2 (NOP2-Sun domain family, member 2)
- Tdrd3 (Tudor domain containing 3)
- retn (retained)
- srb (smaller body)
- Atf3 (Activating transcription factor 3)
- Snoo (Sno oncogene)
- GluProRS (Glutamyl-prolyl-tRNA synthetase)
- ord (orientation disruptor)
- dor (deep orange)
- clm (clumpy marginals)
- ml (minute-like)
- nclb (no child left behind)
- Fmr1 (Fragile X messenger ribonucleoprotein 1)
- mwi (misheld wings)
- otu (ovarian tumor)
- RpS3 (Ribosomal protein S3)
- Pal1 (Peptidyl-alpha-hydroxyglycine-alpha-amidating lyase 1)
- ms(2)2 (male sterile (2) 2)
- alo (alopecia)
- Haspin (haspin)
- p53 (p53)
- neb (nebbish)

Identifier: FBcv:0000377
Parent terms: is a fertile
Child terms with annotated genes: female semi-fertile (78)
